Organism: Caenorhabditis elegans
Source: Alliance of Genome Resources disease annotations
Evidence codes: IEA electronic annotation

Associated genes (1):
- F59F5.3 (Protein kinase domain-containing protein): implicated via orthology, IEA based on CSF1R (Hsa)

Disease: adult-onset leukoencephalopathy with axonal spheroids and pigmented glia
A leukodystrophy that is characterized by progressive dementia, apraxia, apathy, impaired balance, parkinsonism, spasticity and epilepsy and has material basis in heterozygous mutation in the CSF1R gene on chromosome 5q32.
Identifier: DOID:0080523
Synonyms: adult-onset leukodystrophy with neuroaxonal spheroids; ALSP; autosomal dominant leukoencephalopathy with neuroaxonal spheroids; familial dementia, Neumann type; familial progressive subcortical gliosis; GLIOSIS, FAMILIAL PROGRESSIVE SUBCORTICAL
Parent terms: is a autosomal dominant disease; is a leukodystrophy; is a Leukoencephalopathies
